# TG(22:2(13Z,16Z)/20:3(5Z,8Z,11Z)/22:2(13Z,16Z))

Organism: Homo sapiens
Source: Harmonizome dataset HMDB Metabolites of Enzymes
Set type: metabolite
Association: protein-metabolite associations by manual literature curation
Measurement: association by literature curation

Genes (34):
APOA1, APOA4, APOA5, APOB, APOC3, APOE, CD36, CEL, CES1, CETP, CPT1A, CPT1B, CPT2, DGAT1, DGAT2, LIPA, LIPC, LIPE, LIPF, LIPG, LPL, MGLL, MOGAT1, MOGAT2, MOGAT3,
MTTP, P4HB, PLB1, PNLIP, PNLIPRP1, PNLIPRP2, PNPLA3, PNPLA4, SLC27A1

Link: http://www.hmdb.ca/metabolites/HMDB54461
